Organism: Mus musculus
Source: Gene Ontology annotations
Aspect: biological process
Evidence codes: IBA biological aspect of ancestor; IDA direct assay; IEA electronic annotation; IMP mutant phenotype; ISO sequence orthology; ISS sequence or structural similarity

Genes annotated directly (10):
- Atp1a2 (ATPase, Na+/K+ transporting, alpha 2 polypeptide): involved in, IBA; IEA; ISO
- Atp1b1 (ATPase, Na+/K+ transporting, beta 1 polypeptide): involved in, IMP (occurs in heart) PMID:19683723; IBA
- Nppa (natriuretic peptide type A): acts upstream of or within, IMP PMID:23542788
- Slc4a4 (solute carrier family 4 (anion exchanger), member 4): involved in, ISO
- Atp1a1 (ATPase, Na+/K+ transporting, alpha 1 polypeptide): involved in, IBA; ISO; IEA
- Slc8a1 (solute carrier family 8 (sodium/calcium exchanger), member 1): involved in, IMP (occurs in heart) PMID:10967099; ISO
- Atp1b3 (ATPase, Na+/K+ transporting, beta 3 polypeptide): involved in, IBA; IEA; ISO
- Atp1a3 (ATPase, Na+/K+ transporting, alpha 3 polypeptide): involved in, IDA (occurs in cardiac muscle cell) PMID:19376779; IBA; ISO
- Slc9a1 (solute carrier family 9 (sodium/hydrogen exchanger), member 1): involved in, ISS
- Atp1b2 (ATPase, Na+/K+ transporting, beta 2 polypeptide): involved in, IBA; IEA; ISO

Genes annotated directly: involved in, IBA (4):
Atp4b, Atp1a4, Atp12a, Atp4a

GO term: sodium ion export across plasma membrane
The directed movement of sodium ions from inside of a cell, across the plasma membrane and into the extracellular region.
Identifier: GO:0036376
Synonyms: sodium ion export from cell
Parent terms: is a sodium ion transmembrane transport; is a export across plasma membrane
